Curated Gene Ontology annotations of one organism
Evidence codes: EXP inferred from experiment; IDA direct assay; ISS sequence or structural similarity

5-aminolevulinate synthase activity (molecular function, GO:0003870)
- hem1 (5-aminolevulinate synthase, mitochondrial): enables, ISS

NADP binding (molecular function, GO:0050661)
- mtdH (NADP-dependent mannitol dehydrogenase): enables, IDA PMID:11335726

glucose-6-phosphate 1-epimerase activity (molecular function, GO:0047938)
- gpi1 (Glucose-6-phosphate isomerase): enables, ISS

glucose-6-phosphate isomerase activity (molecular function, GO:0004347)
- gpi1: enables, ISS

hydroquinone:oxygen oxidoreductase activity (molecular function, GO:0052716)
- lcc2 (Laccase-2): enables, ISS
- lcc1 (Laccase-1): enables, ISS

mannitol 2-dehydrogenase (NADP+) activity (molecular function, GO:0050085)
- mtdH: enables, IDA PMID:11335726

phenylalanine ammonia-lyase activity (molecular function, GO:0045548)
- palA (Phenylalanine ammonia-lyase): enables, ISS

phosphoglycerate kinase activity (molecular function, GO:0004618)
- pgkA (Phosphoglycerate kinase): enables, ISS

pyranose dehydrogenase (acceptor) activity (molecular function, GO:0033718)
- pdh1 (Pyranose dehydrogenase): enables, EXP PMID:11086703; enables, EXP PMID:9133318

racemase and epimerase activity, acting on carbohydrates and derivatives (molecular function, GO:0016857)
- gpi1: enables, ISS

superoxide dismutase activity (molecular function, GO:0004784)
- sod (Superoxide dismutase [Mn], mitochondrial): enables, ISS

canonical glycolysis (biological process, GO:0061621)
- gpi1: involved in, ISS

glucose 6-phosphate metabolic process (biological process, GO:0051156)
- gpi1: involved in, ISS

mannitol metabolic process (biological process, GO:0019594)
- mtdH: involved in, IDA PMID:11335726

protein homotetramerization (biological process, GO:0051289)
- mtdH: involved in, IDA PMID:11335726

cytoplasm (cellular component, GO:0005737)
- pgkA: located in, ISS

extracellular region (cellular component, GO:0005576)
- hypA (Class I hydrophobin A): located in, EXP PMID:8704971
- lcc2: located in, ISS
- pdh1: located in, EXP PMID:9133318
- lcc1: located in, ISS
- hypB (Class I hydrophobin B): located in, EXP PMID:39341582
- hypC (Class I hydrophobin C): located in, ISS
- abh2 (Class I hydrophobin 2): located in, EXP PMID:9720057
- CEL1 (AA9 family lytic polysaccharide monooxygenase-like protein CEL1): located in, EXP PMID:8181702

mitochondrial matrix (cellular component, GO:0005759)
- sod: located in, ISS
- hem1: located in, ISS

mitochondrion (cellular component, GO:0005739)
- pgkA: located in, ISS

Organism: Agaricus bisporus
